Gene list: chondroitin sulfate proteoglycan metabolic process (GO:0050654)
Species: Caenorhabditis elegans
Database: WormEnrichr library Coexpression Predicted GO Biological Process 2018
Set type: genes predicted for the term from their co-expression with genes already linked to it

Genes (82):
abt-6, acr-10, acr-11, apc-11, asp-19, C04B4.1, C14E2.4, C17A2.3, C47F8.5, C54C8.3, cnc-1, cnc-5, col-105, E03H4.3, F14B6.4, F18E3.10, F20D6.9, lagr-1, memb-2, pgam-5, R09D1.13, sra-1, sra-2, sra-34, sra-7,
sra-9, srg-36, srh-104, srh-111, srh-112, srh-115, srh-116, srh-118, srh-119, srh-122, srh-139, srh-141, srh-145, srh-146, srh-159, srh-186, srh-187, srh-193, srh-200, srh-203, srh-223, srh-231, srh-233, srh-235, srh-236,
srh-239, srh-241, srh-246, srh-251, srh-255, srh-257, srh-266, srh-270, srh-279, srh-282, srh-286, srh-287, srh-288, srh-289, srh-290, srh-292, srh-293, srh-295, srh-299, srh-301, srh-303, srh-304, srh-50, srh-56, srh-67,
srh-97, stg-1, T06C12.12, T09E11.10, T09E11.12, Y94A7B.11, ZK1053.7
